Cell type: T helper 17(Th17) cell, Peripheral blood
Species: Homo sapiens
Database: CellMarker 2.0
Cell Ontology: CL:0000899
Papers: CD4 + CD25 + LAG3 + T Cells With a Feature of Th17 Cells Associated With Systemic Lupus Erythematosus Disease Activity. Frontiers in immunology 2019 (PMID 31354747) | Flow Cytometric-Based Analysis of Defects in Lymphocyte Differentiation and Function Due to Inborn Errors of Immunity. Frontiers in immunology 2019 (PMID 31552044) | IL-17 + Mast Cell/T Helper Cell Axis in the Early Stages of Acne. Frontiers in immunology 2021 (PMID 34650562)
Tissue: Peripheral blood
Condition: normal

Marker genes (4):
- CXCR3 (C-X-C motif chemokine receptor 3): experiment (PMID 34650562)
- CD4 (CD4 molecule): experiment (PMID 31354747, 31552044)
- CD3: experiment (PMID 31552044)
- CCR6 (C-C motif chemokine receptor 6): experiment (PMID 31354747, 31552044)
